Organism: Rattus norvegicus
Source: Gene Ontology annotations
Aspect: biological process
Evidence codes: IBA biological aspect of ancestor; IDA direct assay; IEA electronic annotation; IEP expression pattern; IMP mutant phenotype; ISO sequence orthology; ISS sequence or structural similarity

Genes annotated directly (38):
- Ryr1 (ryanodine receptor 1): involved in, ISS
- Adgrv1 (adhesion G protein-coupled receptor V1): acts upstream of or within, ISO | involved in, IBA
- Crp (C-reactive protein): involved in, IDA PMID:22090504
- Rasa4 (RAS p21 protein activator 4): involved in, IEA
- Mapt (microtubule-associated protein tau): involved in, IDA PMID:9200503
- Cpne6 (copine 6): involved in, IBA; ISO
- Inhbb (inhibin subunit beta B): involved in, IEP PMID:1634019
- Kcnb1 (potassium voltage-gated channel subfamily B member 1): involved in, IDA PMID:8978827
- Cacybp (calcyclin binding protein): involved in, IEP PMID:11927578
- Prkaa2 (protein kinase AMP-activated catalytic subunit alpha 2): involved in, IMP (occurs in axon; occurs in hippocampal neuron; occurs in dendrite; occurs in hippocampal neuron; occurs in neuronal cell body) PMID:25788287; IEA; ISO
- Itpka (inositol-trisphosphate 3-kinase A): involved in, ISS; IEA; ISO
- Syt1 (synaptotagmin 1): involved in, IMP PMID:12526776
- Nlgn1 (neuroligin 1): involved in, IDA PMID:14522992
- Cpne9 (copine family member 9): involved in, IBA
- Ago2 (argonaute RISC catalytic component 2): involved in, IEP PMID:28404816
- Runx2 (RUNX family transcription factor 2): involved in, IEP PMID:25823394
- Mef2a (myocyte enhancer factor 2a): involved in, IDA PMID:10521511; ISO
- Cpne7 (copine 7): involved in, IBA; IEA; ISO
- Plcd1 (phospholipase C, delta 1): involved in, IDA PMID:21767260
- Adcy8 (adenylate cyclase 8): involved in, IDA PMID:19158400; IMP PMID:19305019; IDA PMID:20410303
- Prkaa1 (protein kinase AMP-activated catalytic subunit alpha 1): involved in, IMP (occurs in axon; occurs in hippocampal neuron; occurs in dendrite; occurs in hippocampal neuron; occurs in neuronal cell body) PMID:25788287; IEA; ISO
- Flg (filaggrin): involved in, IEP PMID:8227077
- Fus (Fus RNA binding protein): involved in, IDA PMID:19103256
- Carf (calcium responsive transcription factor): involved in, IDA PMID:11832226; ISS; ISO
- Hspa5 (heat shock protein family A (Hsp70) member 5): involved in, IEP PMID:9058202
- Itpkb (inositol-trisphosphate 3-kinase B): involved in, ISS; IEA; ISO
- Ppp2ca (protein phosphatase 2 catalytic subunit alpha): involved in, IEP PMID:18322138
- Cpne3 (copine 3): involved in, IBA; IEA; ISO
- Cpne1 (copine 1): involved in, IBA; ISO
- Rasal1 (RAS protein activator like 1): involved in, IEA
- Kcnh1 (potassium voltage-gated channel subfamily H member 1): involved in, IDA PMID:27516594; IDA PMID:8790430; ISO
- Cpne8 (copine 8): involved in, IBA
- Endog (endonuclease G): involved in, IEP PMID:12582256
- Wnk1 (WNK lysine deficient protein kinase 1): involved in, IDA PMID:24803536
- Cpne5 (copine 5): involved in, IBA
- Eef2k (eukaryotic elongation factor-2 kinase): involved in, IEP PMID:19188248
- Cpne2 (copine 2): involved in, IBA; IEA; ISO
- Edn1 (endothelin 1): involved in, IEP PMID:1852000

Genes annotated directly: involved in, ISO (17):
- Acer1 (alkaline ceramidase 1)
- Add1 (adducin 1)
- Akr1c3 (aldo-keto reductase family 1, member C3)
- Alox5ap (arachidonate 5-lipoxygenase activating protein)
- Asph (aspartate-beta-hydroxylase)
- Braf (B-Raf proto-oncogene, serine/threonine kinase)
- Clic4 (CLIC family member 4)
- Iqgap1 (IQ motif containing GTPase activating protein 1)
- Lgmn (legumain)
- Mcoln1 (mucolipin TRP cation channel 1)
- Micu1 (mitochondrial calcium uptake 1)
- Micu2 (mitochondrial calcium uptake 2)
- Plcg2 (phospholipase C, gamma 2)
- Rasgrp2 (RAS guanyl releasing protein 2)
- Tjp1 (tight junction protein 1)
- Tuba1a (tubulin, alpha 1A)
- Wnt5a (Wnt family member 5A)

Genes annotated directly: acts upstream of or within, ISO (16):
- Junb (JunB proto-oncogene, AP-1 transcription factor subunit)
- Nfatc2 (nuclear factor of activated T-cells 2)
- Kcnq2 (potassium voltage-gated channel subfamily Q member 2)
- Krt10 (keratin 10)
- Jund (JunD proto-oncogene, AP-1 transcription factor subunit)
- Fos (Fos proto-oncogene, AP-1 transcription factor subunit)
- Slc25a23 (solute carrier family 25 member 23)
- Ncstn (nicastrin)
- Akap5 (A-kinase anchoring protein 5)
- Mylk (myosin light chain kinase)
- Nfatc3 (nuclear factor of activated T-cells 3)
- Nfatc1 (nuclear factor of activated T-cells 1)
- Jun (Jun proto-oncogene, AP-1 transcription factor subunit)
- Abcc9 (ATP binding cassette subfamily C member 9)
- Kcnq3 (potassium voltage-gated channel subfamily Q member 3)
- Fosb (FosB proto-oncogene, AP-1 transcription factor subunit)

Genes annotated directly: involved in, IEA; ISO (4):
Ect2 Micu3 Slc25a24 Smpd1

Genes annotated directly: involved in, ISS; ISO (12):
Capn3, Hpca, Ppif, Neurod2, Mef2c, Trpm2, Chp2, Dpep1, Itpkc, Alox15, Crhbp, Scn5a

Further genes annotated to more specific terms (1):
- Spag16 (sperm associated antigen 16)

GO term: cellular response to calcium ion
Any process that results in a change in state or activity of a cell (in terms of movement, secretion, enzyme production, gene expression, etc.) as a result of a calcium ion stimulus.
Identifier: GO:0071277
Synonyms: cellular response to Ca2+ ion
Parent terms: is a response to calcium ion; is a cellular response to metal ion
Child terms with annotated genes: cell motility in response to calcium ion (1)
